# azelaic acid

Organism: Homo sapiens
Source: DSigDB
Evidence: approved drug, PubChem bioassay activity

Targets (2):
- ESR1 (estrogen receptor 1): Potency 30.5133 uM; Potency 43.465 uM; Ratio Potency (uM) 56.8833 uM
- MBNL1 (muscleblind like splicing regulator 1): Potency 19.9526 uM
